# CTCFL

Organism: Homo sapiens
Source: Harmonizome dataset JASPAR Predicted Human Transcription Factor Targets 2025
Set type: transcription factor
Association: target gene-transcription factor associations predicted using known transcription factor binding site motifs
Measurement: association by computational motif search

CCCTC-binding factor (zinc finger protein)-like. CCCTC-binding factor (CTCF), an 11-zinc-finger factor involved in gene regulation, utilizes different zinc fingers to bind varying DNA target sites. CTCF forms methylation-sensitive insulators that regulate X-chromosome inactivation. This gene is a paralog of CTCF and appears to be expressed primarily in the cytoplasm of spermatocytes, unlike CTCF which is expressed primarily in the nucleus of somatic cells. CTCF and the protein encoded by this gene are normally expressed in a mutually exclusive pattern that correlates with resetting of methylation marks during male germ cell differentiation. Multiple alternatively spliced transcript variants encoding different isoforms have been found for this gene. [provided by RefSeq, Jun 2012] (NCBI Entrez Gene Database, 140690)

Genes (2500):
CIMAP1A, CPLX1, TSPYL2, H4C15, LMBR1, KRTAP2-2, KRTAP2-3, LTBP3, STUB1, TVP23C-CDRT4, GDNF, PRCD, RORA, LRP5, PPP2R5C, MESP1, IGLON5, SUMO2, SLC18A3, NXN, CSNK2A2, CD99, EZR, BRD1, SCMH1,
KRTAP5-11, NAPB, POLR1D, PPAN-P2RY11, PRKD2, CPTP, NPRL3, TAF4, ZFP41, TGFB1, TRAF3, HSDL1, DNAAF1, PMEPA1, GAREM2, TSPY10, PPP2R3B, SLIT3, ZNF512B, DNAJC5, FAM25G, CERK, LHFPL3, R3HDM4, CERS1,
TGIF2-RAB5IF, SRMS, ARRDC1, FZD2, KLK8, ZCCHC14, CNRIP1, DIRAS1, HEBP1, UNC13D, FBXL17, PDZD4, ZNF367, KCNH8, SALL3, CAMK2G, SOCS3, CDC42BPB, NOVA2, DVL1, CRTAC1, PKN1, NOC2L, KIF13B, EML3,
RANBP9, VENTX, ZFPM1, GNL1, MMP28, SGSH, GALNT9, NRG3, INAFM1, RGS9BP, SAMD14, KCNQ1, DIP2C, PRKCA, PLCXD1, MRPL23, ADNP, CSTB, RNASE7, RASGEF1A, POU4F2, DRD4, MSI1, DOC2B, KCNJ10,
HID1, PRDM15, AQP12A, INTS11, TESMIN, NPY4R2, CCNI, SF1, TSPAN31, HYCC1, ADRA2C, CTCFL, GAMT, SLC45A4, KCNIP4, FA2H, SYT2, USH1G, BCORL1, TRABD2B, FCHSD2, FOXE3, LMNA, MEX3A, SPRED2,
REV3L, SH3PXD2A, PASD1, BEND7, CDH24, ZNFX1, HSD17B4, DOK7, SACK1G, MMD2, MACF1, CD248, ZNF865, AQP12B, TINAGL1, CYP46A1, FAM174C, KMT2A, ZNF616, ADCK5, NR2F6, ACTC1, PRSS12, EFNA3, TNNI2,
GPR137B, RBPMS2, ELFN1, KREMEN2, ENG, NRTN, HEG1, RIMS4, GPSM1, HOXA4, ERLN, STK24, SLC25A23, ZBTB44, BACH2, LRRC73, PRR3, NANOS1, FOXL3, TIMP2, TERT, TMEM253, PKMYT1, HAP1, USP32,
MPP3, ZBTB21, MEGF9, LIME1, GSC2, NR3C2, VAMP7, DNMT1, S1PR2, B3GAT1, LINGO3, FAM78B, DNPEP, CAMK2N1, SORCS1, PTPMT1, KLF3, HIPK2, CLASP1, PTPN14, KLF16, RFLNA, KAT6A, METRNL, TELO2,
LEPROT, SMURF1, GRHL1, HRURF, MAX, SSH1, TPPP, NPPC, SRPK1, TEAD3, ZNF57, ELF4, UBAC1, SMIM29, MPZ, CORO1B, COMMD3-BMI1, PROB1, SURF1, VSX1, MFGE8, MIER2, TAGLN2, TMEM263, TBC1D10B,
PKDCC, ZNF250, ZNF579, DNAAF9, SKIL, BMP8B, PTGES2, CHD6, FYN, PRKCZ, IGF2BP2, AGAP1, GOLGA2, ABCG5, KCNT1, GPR12, SCX, PLPP4, RILPL1, KCNAB3, SHC2, LRIG1, SBK1, RCOR1, DPEP3,
TMEM40, EIF4G3, PBX2, CCDC110, CPNE5, ZDHHC14, ETNK2, TTLL9, RNF38, PEMT, PLXNB2, NCOR2, KCNK9, ACTL10, ABCA3, CEP43, POLDIP3, RNF103, ANKH, CLSTN1, MMP23B, FOXH1, CASKIN1, PXDN, MYL11,
MXD4, UNC13A, CFAP251, BMP1, TCEA3, CCDC169-SOHLH2, CELSR2, ENOPH1, SHANK1, MEX3D, FAM131B, ZNF618, TUB, CRHR1, SGSM2, SBNO2, CUL7, H3C7, CARM1, ELOVL4, MAN2C1, HS3ST3A1, MZT2A, NOTCH2NLB, STRN,
TNS1-AS1, DESI2, H2AB2, CAMSAP1, RHBDL1, ING3, KLHL17, BRD3, CDH2, HS3ST6, ATP6V1E2, CACNA1H, SLURP2, GNG4, ETF1, SEMA4D, MEMO1, PIERCE1, COBL, ISOC2, CYS1, RECK, CELF6, APOE, MTMR4,
KIAA2013, SPDEF, KRTAP10-5, ARHGAP12, PRSS41, GPRIN1, ZBTB7B, PLXND1, TMED8, FBXO11, NT5C, TFCP2L1, CCKBR, SHISA7, CTXN1, TLE7, CAPZB, RRBP1, SCT, FLNC, METTL26, IHH, NR5A1, B3GNT8, CASK,
GRID1, ARHGAP23, MPPED2, FAM107A, MGAT4B, AURKAIP1, SH2D3C, MTHFR, DNAJA4, TMEM59L, NECTIN4, AAMDC, EEA1, CELSR1, SYDE2, KRABD3, CORIN, CELF3, C2CD4C, SCO2, KANK3, NATD1, MISP, RNF44, ALX3,
BHLHE40, CDHR5, MLXIPL, LDLR, DUSP15, FIGNL2, DUSP9, DGCR6L, ASPNAT, SOWAHC, SLC6A8, CPZ, FRAT2, NKX2-8, SATB1, ATP8B3, CAMK1D, GARIN5A, CCN2, RBM15, ADAMTS17, SERPINE2, SHKBP1, ADCY8, EPHA1,
CTNNAL1, PARD6G, DBNDD1, ARHGAP26, AZIN2, TMEM158, NANOS2, AMIGO2, ASAP1, SYNGR1, ABHD14B, HCN2, PPP1R16A, LIN9, TNFRSF13C, CSPG4, GRB14, SIN3B, ARHGEF16, ILKAP, GNAQ, LCAT, SAMD10, SMIM24, GATA2,
MMP11, PDLIM7, TICAM1, DYNC1LI1, LDOC1, GALNT18, AP5B1, ZNF696, FAM193B, MAP4K2, CEBPD, PATZ1, STX16, TP53INP1, F8A3, TMEM143, ARHGEF17, ZXDA, ARSD, POGZ, FASN, STAG3, SYNGR4, UBE3A, NKX6-3,
ZNF414, NUDT8, CADM4, PPP1R9B, ATP7B, MYPOP, IGFN1, KCNQ3, RGS19, OPRL1, HNRNPDL, LY75-CD302, DLX2, PLEKHM1, NPHS1, MDK, ATXN2, ACOT7, INSR, KIAA1549, TLE1, SLC37A4, SLC39A13-AS1, FZD1, CYB5R1,
TP73, CEP72, DIAPH1, RAPGEF2, ARHGAP9, ZNRF3, SP4, SLC12A7, EPOP, PHRF1, CLIP3, GPR157, AFG3L2, CTDSP2, ZBTB34, SMURF2, TGFB3, RASA4B, FZD7, AMMECR1L, ZC3H12C, LRRC37A3, KY, ST3GAL1, CREB3L4,
SUGP2, SESTD1, VPS37C, CDK9, PYGO2, LINGO4, CIMAP1B, JMJD7, JMJD7-PLA2G4B, NUDT14, TMEFF2, CACNA2D2, AKT3, CCDC102A, GNB1, NDUFB11, FLII, IL11, CCDC154, DPF1, STX1B, ARL17B, SNTA1, SLC5A3, INTS15,
STAC2, POC1B-GALNT4, UTP18, ENAH, ASCL2, KRTAP10-6, NINL, NRL, ORAI1, MEIS3, NPRL2, SAMD15, RASAL1, FASTK, MAFK, RGPD3, PKP2, UCMA, XPO6, PRSS21, KCNMB4, GRIK5, MBOAT2, CDH15, ACVR1B,
TMEM271, NRG2, PIKFYVE, IFFO1, FRMPD1, ACAP2, CHRM4, SLC7A6, EPB41L4B, CCSAP, CARD19, FNDC10, MRPS6, TRPM5, SH3PXD2B, CEP104, SHE, SLC22A17, MMS19, GALP, ACY1, BCL11A, CAMK2N2, JAKMIP1, QARS1,
BHLHA9, LGALS7B, SMIM10L2B, LLGL1, NPTX1, PLLP, DPP8, GALNT10, MED15, UBE2O, ADAMTSL5, PGPEP1, ADGRG3, CCDC92, ZNF653, CTNNBIP1, PARD3, PLEKHN1, ZXDC, WBP1, SPDYE10, ZNF160, DOCK6, CIAO1, PTPRCAP,
SACK1E, PDLIM4, MNT, CABP7, EOGT, KDSR, PM20D2, LTC4S, TSC22D1, PRSS57, KDELR2, NOVA1, FOXD2, BACE2, GRIFIN, NUBP2, MARCHF10, GIGYF1, EHMT1, GLS2, POU5F2, SUCLG2, LPIN2, SFTPA2, SHB,
HOMER1, BMP8A, RSF1, ZFR, NDUFA13, TSPAN17, FAM163B, CLCN6, DIPK1A, KRT17, WDR24, PITX3, PLCD1, NCOA3, ANKRD30A, PDCD1, RELA, H1-0, ATP2B1, TGFA, UBE2J2, COL5A1, EN2, LPCAT1, HSPA12B,
LGALS12, SND1, MPST, TMEM121B, TMEM145, PRTG, VSTM5, MARCKSL1, GPR3, STK38, PRSS22, RTL8A, RHOD, TMDD1, PRR35, SKP1, EPS15, RTL8B, SPATA6, RNF227, TRAF6, RAG1, DNAJB14, GSPT1, IQUB,
EPHB6, FAF2, SMARCC2, CERS6, PPP1R12C, GDF7, MEF2A, ANKS1B, XTBD1, RTL5, TSHZ3, KANSL1, LIX1L, PIANP, CGB3, CACUL1, FKBP2, TBC1D26, PDE4C, WNT3A, VWA1, DUSP12, ARHGEF35, PRKX, EOLA2,
ALPK3, B4GALT1, TXN2, WT1, LAMTOR2, PRR22, TBKBP1, MYBPH, SEMA7A, FGD4, KLHL25, ZNF837, PPP3CA, PLEKHG4B, POFUT1, PLAGL2, CDH23, ANKRD9, PRPF6, AUTS2, GCH1, CIB2, IDH3A, KIF1C, MTUS2,
ANKRD13B, CHN1, CLCN2, NDUFAB1, ISM1, EIF4E3, ALG11, PCDHA4, CPEB2, SRPX, CNFN, TEX28, TKTL1, TRIM17, ZNF385B, GATA5, UBE2W, SPRN, WDFY3, SETBP1, PRRX2, HIBADH, NR6A1, SPPL2A, FAM50A,
NSMF, KCNH3, MAP3K5, MACROD1, ZFYVE28, ADRA2B, SDC3, RASA4, PPP1CA, SYN1, PRPSAP1, OVCA2, USP46, H1-10, MYL6, ATP9B, VEGFC, NETO1, ST8SIA2, SUN1, YPEL4, TBPL2, TEDC2, STON1-GTF2A1L, MCAM,
PRICKLE4, YWHAG, TPT1, CRYZ, BHLHA15, PLD5, SHISA9, HOXD13, ESYT2, SLC8A2, RNF170, NKIRAS1, CENPT, PLTP, QTGAL, FOXA2, CHKA, NECTIN2, SNED1, GUCA1B, PRPH2, RAB32, CDH22, SMIM22, SEPTIN12,
UQCC5, COL27A1, STKLD1, GARIN5B, GALNT15, EFNA2, ADCY5, SEC14L3, ADSS1, GPR153, SEC14L2, CPA1, ZDHHC12, CDK3, LSR, KDM2A, RRP1B, RHCG, STX1A, MFHAS1, TCAP, TRIP6, EXOC3L4, ARID3C, PVALEF,
TRIM47, HGSNAT, HIC1, DLL4, TMBIM1, TMEM259, TIMP3, BTG1, COL16A1, KRT16, RBP1, PYCR1, PIGQ, NHLRC4, GREB1, MAN1C1, APPL2, ZMIZ1, TPRG1L, SCGB1C2, PODNL1, FBXW5, BRMS1L, POU2F1, GPER1,
DBN1, DYDC1, KCTD17, FBXW11, MCF2L, FCN2, MRPL40, WIZ, CISD3, BCAP31, IRF2BP2, PLCB3, LRRC26, SYT6, SMIM46, CAMTA1, TULP4, ADNP2, SEMA4A, CHRM1, SH3RF1, TRAM1, PINX1, SEPTIN10, MAGED4B,
ARHGDIG, TUBB4A, SUSD1, C2CD2, SLC22A31, POPDC1, PPP1R18, ODAD3, DDN, SVBP, TMEM127, RSPH6A, ZYX, MXRA7, TDRD10, OAZ2, KCNE5, FUS, DENND4B, ADAM19, ZHX3, SLC7A14, ETV7, GSG1L, SREBF2,
JPH4, KANK2, NUDT22, TBC1D10A, EVI5L, CRB2, GNG13, SCN5A, AGRN, ZNF469, ADORA2B, GPR62, VWCE, LMTK1, RNF103-CHMP3, FAM241B, MALL, GPR101, LCN2, CHDH, HS3ST5, SALL1, CLEC2L, NKD1, MSL3,
DONSON, IGFBP5, SPOUT1, PPP1R15B, RNF213, KLF13, FAM236C, ACTR1B, MOAP1, LYSET, USP27X, CARD16, RHOV, PPM1H, FBXO2, MYCBP2, FGD1, PLEKHA7, MCC, NPBWR2, FBRSL1, MLLT1, MAP4K3, POU6F1, PIP5K1C,
ARPC4-TTLL3, CEP152, SMARCD3, B3GLCT, SPNS1, SPESP1, CD7, ISCA1, RASGRP2, PLPPR3, FAM110D, TCF24, DNAJB5, TPGS1, TRPT1, RAB12, FGFR1, GPR27, CAMKV, FSIP2, THOC7, CDK17, LGI2, ANHX, NT5C1A,
ITGA5, DENND5B, PHOSPHO1, CDPF1, ALDH3B1, FBXL15, EFNB3, SYCP3, DTX1, ACD, GPR68, VDAC1, SOBP, ANKRD52, NTRK1, SEMA5A, FOXJ1, ELOVL1, UPP2, KIF19, BOLA2B, FOXN1, FAM110A, UBE2Q2, MINDY4,
ERICH1, BEX2, ERFE, PLEKHA5, KLHL32, LINC02762, COX17, COX6A2, JUND, NTN5, FANK1, DHX32, GJC2, AMELY, SNX5, LNX2, RTN2, MARCHF11, CALML5, NCK1, SPAG7, GRIN2D, ABTB2, TCF7, PRR5-ARHGAP8,
CD177, TMEM163, CGB8, ARFRP1, MAP3K15, PAXIP1, TMEM250, FRMD1, SOX10, JAZF1, GUCA2A, IFITM5, TMEM210, CABP1, PHTF1, SCD5, PIWIL1, ZFP36L2, ATP8B2, ARSA, PHF21B, FOXC1, NKAP, FGF19, DLGAP4,
BEND5, PPP1R14B, MCRIP2, PTPRT, B4GALT5, DMAP1, IRAK1, PMS2, SULT1A3, VMAC, HSD3B7, INSYN1, MYO19, CDC42EP4, SOWAHD, LRRC4B, KCNQ2, AMZ2, NKX1-1, CEBPA, N4BP2L1, SLK, POU3F2, LHX3, KHSRP,
GSTZ1, POMT2, ADGRL1, ARFGEF1, HLA-DMA, LOXL4, TMBIM6, ONECUT3, PYDC1, TMEM178B, DCTD, AMIGO1, PGGHG, LPCAT3, PILRA, MYO15A, PPP3CB, INAVA, EMC8, TMEM132D, GPM6B, HOXD10, SLCO3A1, RANBP3, EFS,
ZNF362, TUSC1, PAQR9, FBH1, SHISA5, FADS2, SETD3, RGS12, BRAT1, FAM169A, GLUL, MYZAP, PPP2R2C, CCDC92B, KDELR1, PIAS4, FLRT1, GOLT1A, FAM20B, KLF12, ATP6V0A1, MFSD6L, TARBP2, PPP6R1, CMTM2,
ARMCX6, NELL1, NUTM2E, CABLES2, PITX1, RABL6, SLC39A1, HMGA1, CFAP99, RCAN2, LY6H, STK39, CPNE2, SYTL4, ZNF296, SEZ6L2, PFKL, DAND5, ZIC5, CIZ1, KCTD15, UBL4A, RBM14-RBM4, COPG2, OTOP1,
IGSF9B, GALNS, PIGS, FXYD6-FXYD2, TMEM278, RPP25, MICALL1, CMTM4, MPP2, MROH1, ANKRD63, DLGAP3, AGTPBP1, FAM47E-STBD1, DNAH2, ARMC6, PLCE1, TMEM258, FEN1, SCGB3A1, GOLGA6L10, FBXL18, GRTP1, ARPC5, ATG4B,
THAP4, LATS2, UAP1L1, SLC16A2, AKR7A3, HPS1, SYTL1, MAP3K3, GFPT2, B3GNT7, ARHGAP8, SLC25A6, BCAR1, S100A9, TRIB2, LIG4, SPAM1, SLTM, CREBBP, TYW3, KRTAP5-10, PKDREJ, ASPDH, HOOK3, SIRT1,
GSE1, SCAF1, PPP1R1A, CACNA1B, INTS6, ENOX1, CHML, GCNT4, ARNT2, KEAP1, YWHAZ, MARCHF4, NCAPG2, IFNGR2, DPYSL4, C1D, FTH1, CPLX3, KCTD13, ALOX5, SHOX, PITPNM3, PER3, FAM171A2, SCRIB,
MTSS2, UBR4, ACTR3C, ANKRD30BL, TSC22D4, WDR45B, ADCYAP1R1, TMEM179B, MDGA2, RTL6, SETD5, SYNPO, PCNX1, CHAD, PEAK1, HMG20A, WNT7B, CYP2W1, TUT4, TMEM239, FIZ1, DHRS7C, FYB2, PSD2, TRAPPC14,
SPMIP5, MUC2, CCDC146, EMC6, TAX1BP3, NKX2-1, HPN, DNAJB2, TRIM21, PHLDA3, INS-IGF2, INS, LTB, MUSK, GPC4, RAB22A, CENPM, SMIM45, RIN1, CPOX, PDZD7, AACS, TMEM89, CBX7, ITPK1,
CTSD, C1QL4, SLC26A1, CATSPERQ, PHPT1, SLC33A2, TET3, CCSER2, SRSF12, CTNS, SHPK, LGALS1, EVPL, CBFA2T2, CLEC4D, IQSEC2, METTL24, PANK3, PIGZ, RIMBP3B, CHPF, FBN3, RPS15, EGLN2, WDR6,
FAM50B, RFNG, SEPTIN1, TSPAN12, SLURP1, GSDMD, CARD11, CPAMD8, PLCD3, NXPH3, RGL2, TMEM220, KRTAP10-1, TNFRSF18, PRM2, ANKRD62, PABIR2, FCGBP, YARS1, FAM90A1, PEX11A, WDR93, FAM131C, RNF228, COA8,
ZNF593OS, TRIM9, PRKAG2, SLC25A51, ZNF652, RPS6KL1, LAMA5, MIXL1, USP2, PRSS56, TAMALIN, MCOLN1, FSCN2, SERPINI1, BRD10, MAJIN, DSC3, MAP2K3, ALPP, FNDC4, EOMES, TFPI2, CIAO3, SLC6A19, NETO2,
CCDC24, LNX1, SPINDOC, COG5, PTPRA, KCTD1, NYNRIN, TRPM2, SLC20A1, RNASE12, SLC66A2, TMTC4, RAPGEF5, NUDT18, CNGA1, TEDC1, GAL3ST3, ADAMTS7, KYAT1, KCNK3, ZBTB46, PRR23C, PREX1, MOB3B, EMC10,
POLGARF, AGXT, SSU72, VAMP2, POPDC3, ANAPC13, BHMT2, BMP7, NPTXR, CT47B1, GSC, OGFRL1, DND1, SLC38A8, FBXL14, KLHL29, TRIM62, HMX3, FUOM, SECTM1, TMEM150C, GPR155, PLPPR2, PTPN5, FMNL3,
KLK9, ARHGAP36, LAD1, GCSH, TEAD4, KCNJ18, ERC2, LIM2, STXBP6, MYB, MSANTD2, OSER1, ESCO1, BRD7, UBALD1, C2CD5, NDUFA10, XPNPEP3, HECA, SLC17A9, DGKA, SPMIP4, NTHL1, ABCA2, AK1,
POLD1, EFHD2, LMNB2, HELZ2, LRRC38, TMEM187, HAAO, KCNJ5, CLN3, LHX2, NEUROG1, ADAMTS2, USP34, RPS6KA4, MGAT5B, TBX2, TMEM200C, PPARD, AAAS, SPMIP1, DDX49, JAG2, NRARP, PCDHGA5, WTIP,
GPC2, IGFBP2, NADK2, PCNT, GDPD3, TTC9B, COMTD1, WASHC1, HS3ST2, HPCA, KALRN, POM121L2, FOXP1, NEURL2, REEP5, JRK, ISG15, ITSN2, FBLN2, SETD2, RC3H1, L1TD1, GPRASP2, ENTPD2, SDHB,
IL17RD, ACTL6B, GRK5, ITM2C, TSSK6, RTP5, NCOA5, TWIST2, SEMA6B, OPN1MW3, IER5L, TRIM11, AGPAT3, ACAA2, PCP2, TBC1D13, SHISA4, GSKIP, ATG2B, MRPL20, XXYLT1, ZNF212, GCLM, C1QTNF5, JSRP1,
RRAGD, HOXB13, CRHR2, CHRNB1, ACVR1, ZBTB11, CCL24, PGAM2, RPLP2, MYO5A, GAST, IQSEC1, ATP9A, TMEM120A, FZD10, ZNF621, MLEC, SARDH, FAM9C, ADAMTSL4, NEFH, SPG21, FXYD7, C1QTNF8, LRFN1,
VARS1, DEAF1, PDZD2, ATP8B1, APIP, FNDC11, PPP1R3G, RARRES1, TSPAN32, MRPS34, POLR3H, SLC60A1, SIGLEC11, HIF3A, ARHGDIA, HDAC7, MCEMP1, ATP11B, SRRM5, XYLT1, SLC26A5, FBXL16, SEZ6, KCNK1, SLC6A4,
MYO5B, MAU2, ZBTB20, H3C13, STARD7, KCNJ8, CHSY3, CCDC27, PPP4R3A, PAX7, TTC16, TMEM60, MEDAG, PSENEN, CENPB, ULK1, SPSB3, ZFP3, MRPL14, SLC35D1, KRTAP12-4, MLLT6, PTCH2, RASIP1, SNAP25,
SLC25A47, EPOR, LBHD1, UBTD2, DPY19L3, MAP2K7, KLHDC8A, KIF21B, RSAD2, CWH43, COTL1, KDM7A, AIMP2, SH3BP1, NOL3, PTPRN2, COX14, UNC119, DNAJC22, B3GAT2, FGFR3, SLC38A3, TNFSF8, HSD11B2, SMCHD1,
THOP1, KCND1, SIK3, KAT2B, TAF10, UBR5, KRT8, SERTAD4, SOS2, NKX2-5, HECW2, DUSP7, ABCC4, TOM1L2, NAT16, RPS5, ACSS1, NCOA2, NRG4, TMEM266, BICD1, ZNF541, KLF14, PEX10, DGKZ,
TMEM50B, DDIT4, CHMP4B, LTB4R2, CHMP6, SRCIN1, NT5C3B, UPK1A, ELOVL2, SHANK3, MRPL11, IGDCC4, BHLHE23, RNF208, SH3GLB2, ABTB1, WIF1, MIPEP, MBLAC2, RNASEH1, PSG6, PLEC, SAMTOR, GRIN3A, EPHX3,
TUBB4B, KIF25, CHCHD10, FAIM2, TRIM27, ALDH6A1, WNT7A, RIIAD1, MAP3K10, ALOX12B, UQCRFS1, TESK1, EBAG9, STC2, LHFPL6, ABCB9, CENPX, SYPL1, ECHS1, KANK4, TEX13C, VASP, TTLL10, CARMIL2, BRF1,
NLRP3, FTCD, CTDNEP1, TMED7-TICAM2, CCDC85C, ANKRD16, TOR2A, SLC7A10, MGRN1, ASAH2B, CHST2, BATF3, CDK4, HGFAC, MAGED4, FAM20A, CLU, CSF2RB, BARHL2, PDCD7, PACS1, CALCOCO1, SLCO5A1, SORCS3, SDR16C5,
SIGLEC10, MAN2B2, YBX3, ADGRG2, ELP2, SLC39A6, VTI1B, FZR1, RECQL4, HHEX, DMXL2, DUSP8, KCNIP3, KCNG1, SCRN1, MKX, SLC38A1, CGB5, LRRC14, VSIR, HES5, SH2D2A, RTP4, RBM38, DLEU7,
ERGIC1, SLC22A4, TMEM132C, NPTN, WHR1, HES2, LYSMD3, ST20-MTHFS, CNIH3, TTYH3, PDIA2, FZD8, PAWR, GRSF1, ZCCHC24, ZNF516, DYNLL1, CRY1, CD99L2, TRIL, DENND1A, EMP2, SRRM3, TBC1D5, RAB5C,
PABPC4, NELFB, NGFR, REPS1, FAM120B, CHST9, ANKRD29, IVNS1ABP, NTN3, ZNF232, DPF3, TMEM200B, TMEM208, RABAC1, ATP5MC3, ARHGAP22, UCP2, NRK, CCDC183, ADRB1, GABBR1, ABHD8, TMED1, HNF1A, DROSHA,
DPY19L1, TDRP, KRT75, WWC3, TRMT61A, RNASEH2A, FGF4, INTU, FSCN1, HOXB4, CCDC178, AGFG2, STRN4, PWWP2B, ASAH1, ACVRL1, PEG10, SGCE, CD2BP2, IDNK, LOX, SLC12A8, ZFYVE21, NDUFB10, NUPR1,
GMDS, PELI1, GJD2, OTOP2, LATS1, RBM11, XPO4, ZBED4, RHBDF1, CADPS, BICDL2, TLR9, SOX12, MOGAT3, ATP5ME, PTH1R, SYCN, NBPF26, NOTCH2NLC, NHP2, UNCX, PRKD3, WDR59, NKRF, MN1,
RND2, VAT1, MTMR10, IQGAP2, KIAA0930, APOBEC3G, ZNF836, TMIGD2, SEPTIN5, DENND1B, TMEM134, RASGRP4, KRI1, PRDM16, RAI14, NRIP2, LMF1, PDE8B, GBGT1, ENO3, LSM14B, TBX1, GPC1, TMEM38A, FSTL3,
ATP13A2, DNAJC27, ARL16, ARHGAP42, TMEM276, KIF26A, JDP2, ZNF764, ADGRF3, ZBTB39, RASEF, DOCK5, HJURP, CSMD1, MIF4GD, DLG5, ZNF280D, CDYL2, MAGEC1, JOSD2, COL12A1, CKB, SYNPO2L, JAK1, MNMIP1,
RNF4, LPIN3, ECD, CCDC42, WRAP73, TMEM171, VWA5B2, CYBC1, STARD9, TXLNG, KRT79, IFT25, SMAD2, TTL, POLR2D, FAM3A, CUL3, KCNK6, LDB2, FAXC, NEDD4, MATN3, PLCG1, DAZ1, KCNH1,
WASL, SERPINF2, SLC25A11, NPHP3, CANT1, RIPK3, CEBPB, CTAG1A, GLMP, ZNF584, DIXDC1, ARHGEF19, ESAM, KRTAP10-3, NRN1L, P2RY8, FAM199X, ALPL, SLC66A3, SURF4, OXCT2, ID1, MAP6D1, PIP4K2A, NFE2L3,
OBSL1, SULT1C4, GPRIN3, IPMK, POLA1, SAP25, SMAD7, ZNRF4, ANKRD31, OCA2, VEGFA, BICC1, GPATCH1, SLC5A1, TLNRD1, CDCA7L, SENP1, KCNT2, LIPT2-AS1, NPFFR1, HYAL2, ADRA1D, DAGLA, ATP5PD, BRSK1,
UBFD1, EARS2, RPS27L, PRKAA1, PPM1J, CCNF, KLHDC4, TRIM68, MRPL38, RPP25L, GUCY1A2, EPHA2, LAMA4, FLNA, DRC4, PGP, FAM227A, NYAP1, PIK3R5, SYT12, ST6GALNAC4, ARL8A, TCF7L1, PDCD10, TP53I11,
SLPI, AVPI1, CCER1, TMEM255B, CGB1, FBXL13, SIAH2, FAAP20, PTP4A3, NACC2, KLHL30, CBX4, ZFAND5, ADAM33, MAP4K5, QRFP, CARS2, CEP295NL, FAM78A, CDIPT, CACNA1A, MROH5, REEP6, REEP4, DCAF11,
APOB, SHC1, TTYH2, ITIH3, C8G, FYCO1, TDRKH, INO80D, E2F1, BLOC1S5, MAMSTR, CMAS, WNT6, AXL, SDCCAG8, SCNN1A, DEXI, PAQR3, MZF1, FBXL3, PAXBP1, USP9X, TM9SF1, DNAH3, FOXO1,
GLRX3, CALML6, B3GNT2, ARHGAP17, ITGAE, COL22A1, ZNF267, CSNK1G2, TGFBR3L, SYP, FCHSD1, RAB1A, TPTE2, B3GNT9, DNMT3B, TXNRD2, KCTD19, LRRC36, SERTAD2, ZNF438, ARHGEF25, RAP2A, ANO9, EEIG1, SLC39A4,
IRX1, CCT6B, CCDC188, ARAP3, EPB41L3, NSDHL, RGS11, DGKE, EIF4EBP1, TMEM229A, PCIF1, STK4, SYNC, PET117, CENPV, ABHD17A, COLEC11, CCBE1, LAMA2, FMR1, HCN4, KLF11, TUFT1, PRSS50, FBXO44,
ERMAP, KCNG2, NKAIN2, CDC34, GK5, HCFC1, LHX4, RPL18A, SPANXA2, TUBA3C, FMNL2, ALK, IL9R, HAMP, PLK2, TTC13, MRPL12, HES3, UNKL, CPEB1, PRRC1, NRAS, CCNO, YJEFN3, GPIHBP1,
KDM3B, IRF2BP1, AFAP1L1, ARPC1B, AFF4, PTK7, SMIM13, COPRS, DCXR, POLRMT, PTGER3, C1QL1, SGCA, MTOR, TRIB1, TPRX2, ATG9B, SERPINA2, CBL, PLA2G2E, SLC35E4, MYO5C, CHRFAM7A, SFPQ, TFF1,
SLC1A5, INPP5K, ZSWIM9, INAFM2, CTSF, SOCS1, AKAP17A, FAM120C, LMTK3, SQSTM1, ATP11A, RPL22, GTF2IRD2B, EEF2KMT, PCBD1, ST3GAL2, TPM2, GPN3, SLC24A3, FOXD1, CDK5, PGAM5, GPX1, RETREG1, KHK,
SKOR2, RDH10, INPPL1, ECE1, MYO10, PGF, CRYBA2, DOC2A, FOXF2, KLF15, EMX2, ZIM2, PEG3, PSG4, WIPF1, SHISA6, MAP3K21, RAB3GAP2, WWP2, DYRK1B, TMC4, UBE2G2, PI4KB, RIN3, PPP1R35,
FOXB2, NAA35, SUPT3H, LIF, HMX1, ARPIN-AP3S2, CCNI2, RNF186, TXNDC5, FOXP4, PIPOX, LAMC1, SLC25A10, GPR63, LETMD1, RNF223, CAPRIN2, ACOT8, SAMD3, TMEM200A, MKNK2, LCK, CHST1, IRX2, STRC,
MTX1, ZFTA, LRP8, CBFB, MERTK, AHRR, SLC1A7, DISP3, PCGF6, TRIM71, NTMT1, OR2V1, SCN4A, DNER, GARIN4, NEK4, MOCOS, PCSK7, ZNF517, EME2, TWSG1, TNFSF13, RYK, SAPCD2, U2AF1L4,
TMEM238L, ANKRD65, TSTD1, JOSD1, TMEM107, CRIP2, SEBOX, ZBTB7C, PLAT, SPINT2, CARD9, TAF9B, FZD4, ADAMTS18, GPR146, ILDR2, KLRD1, GRB7, YPEL3, CNN2, INPP5D, TMEM240, CDC25B, FAM131A, EP300,
CALY, S1PR4, NR1H2, TBC1D2B, SH2D7, ABI1, C1QL2, EXOC1L, RPL7, PSMB8, HHIP, SFTPC, COPS9, AFF2, MUC1, SLC30A8, MYOM3, ZNF554, TMEM161B, DTD1, CNIH2, SLC22A3, PPM1L, SPRYD7, ANXA8L1,
ACBD4, OBSCN, HOXB9, RBFOX3, SAMD1, PPP6R2, GNB3, TTC39A, SHROOM1, HCFC1R1, FAM20C, RETREG3, ZNF197, FAM219A, STRIP2, PRNP, COX20, EFHD1, TLX2, DFFB, PDE5A, ADCY1, MANF, TMED4, TAFA3,
PABPC4L, MATN1, ZNF25, ZNF841, ZNF432, ELOA, ACO1, RAB11FIP4, ANO1, FARS2, SS18L1, UBAC2, PROC, ST14, MSLN, BRAF, SPIRE1, PID1, XPO5, GCHFR, PDPK1, MCFD2, CMKLR1, GAA, XPO7,
KRTAP5-2, GABRD, APCDD1, BAD, SLC2A13, MYO7A, ISOC1, ORAI3, HDAC5, PRR12, HS1BP3, PHLDA1, ISL1, PABPN1, ADPRM, TNFRSF1A, NME5, WDFY2, ANKRD13D, FZD5, SLC22A12, CDK6, HTR7, DZIP1, TMEM184C,
NIBAN1, BAG6, PLEKHA3, AKIRIN2, YES1, SCML2, PDF, GREP1, POU3F3, HDAC4, ATP2B4, PIGU, TTC6, FOXA1, RUNX1T1, ENOX2, KATNB1, MEF2D, GNG14, ARMCX5-GPRASP2, HIVEP3, MAP3K14, R3HDM2, CHERP, SEC13,
ASPRV1, NECAP2, PTRH1, DOCK2, TOP1MT, MAGEA4, KITLG, SH3BP4, ADRB3, GINS1, ABHD12, PHKB, H2BW1, ZC3H7A, ANKRD6, GNAZ, TCL1B, DRGX, RFTN1, ZNF318, ROM1, C1QTNF12, CD59, IGFBP7, TMC8,
ASPHD1, EFNB2, UXS1, PHKA2, SNX25, LACRT, TGM7, UROC1, BEGAIN, KCNK13, NOTCH3, KCTD11, SCYL3, FRMD3, ZNF747, ERRFI1, LRBA, GBX2, QPRT, CA2, LIN54, LRRK1, ABCC8, SAFB, KRT73,
DIPK1B, PPIC, MAN2B1, WDR83, HMCN2, AIFM3, MED13L, ATP6V0C, CLEC4F, PTPRJ, ATP8A1, PCDHB16, PRSS16, PIK3R3, RTN4RL1, ZMYM2, TGM1, SULT1A4, SLC66A1, SAMD11, WDR81, DNAAF2, RSPH3, MAPK12, EEF1D,
USP47, TMEM231, SUPT5H, RPS16, CCNK, MPO, CDC42EP5, ZNF692, SH3BP2, ADCY2, EHD4, NUDCD1, ENY2, COL18A1, RINL, PLEKHH3, ADRA1A, ZCCHC4, AMOT, BACE1, LILRB5, NACAD, CD93, BOD1, EIF3D,
UPK3B, PDXK, HGS, SERTAD1, ESPN, FAM133B, CD164L2, SLC12A9, TPM4, DNAJC13, GP1BA, CTHRC1, ERN1, B4GALNT1, AP2A2, DCAF15, NOL7, REXO2, PIAS3, ZBED8L, FERMT1, AKAP5, TUBA1C, MVB12B, MTUS1

Link: https://ncbi.nlm.nih.gov/gene/140690
